Organism: Danio rerio
Source: ZFIN single-gene phenotypes, by affected structure or process
Aspect: zebrafish anatomy

Genes whose perturbation gives this phenotype (6):
- eya1 (EYA transcriptional coactivator and phosphatase 1): (aplastic) eya1<tp85b/tp85b> ZDB-PUB-970210-20; (aplastic) eya1<to15b/to15b> ZDB-PUB-970210-20
- igf1ra (insulin like growth factor 1a receptor): (aplastic) WT + MO1-igf1ra + MO2-igf1ra ZDB-PUB-060531-4
- igf1rb (insulin like growth factor 1b receptor): (aplastic) WT + MO1-igf1rb + MO2-igf1rb ZDB-PUB-060531-4
- kei: (morphology) kei<tj229f/tj229f> ZDB-PUB-970210-20; (morphology) kei<ts276e/ts276e> ZDB-PUB-970210-20; (morphology) kei<tb213b/tb213b> ZDB-PUB-970210-20
- sox10 (SRY-box transcription factor 10): (physical object quality) WT + MO1-sox10 ZDB-PUB-140513-79
- tbx1 (T-box transcription factor 1): (aplastic) tbx1<tm208/tm208> ZDB-PUB-001017-2; (aplastic) tbx1<tm208/tm208> ZDB-PUB-970210-20; (aplastic) tbx1<tu285/tu285> ZDB-PUB-001017-2; 1 more

Phenotype: posterior crista primordium
Is an otic epithelium that will mature into the posterior crista.
Identifier: ZFA:0000411
Synonyms: posterior crista primordia
Parent terms: is a anatomical entity; is a otic epithelium; part of posterior semicircular canal
